Organism: Homo sapiens
Source: GTRD 20.06
Method: at least one ChIP-seq meta-cluster of the factor in the promoter, -1000 to +100 bp from the transcription start site

Bound genes (746):
ABCA17P, ABCA3, ABCB10, ABHD13, ABTB1, AC008443.4, AC008735.2, AC009088.2, AC009120.2, AC009133.4, AC010761.5, AC011445.2, AC016738.1, AC018761.1, AC020765.2, AC022382.1, AC026202.2, AC034102.6, AC048341.2, AC064807.3, AC073263.2, AC073896.4, AC079305.1, AC087289.2, AC112236.2,
AC124016.2, AC125603.1, AC127024.4, AC137630.3, AC211476.2, AC239868.3, AC243960.1, AC244453.2, AC245014.1, ACBD3, ACBD4, ACLY, ACTB, ACTG1, ACTN1, ADAM17, ADAMTSL4, ADAT1, ADD1, ADGB, ADISSP, ADNP, ADRM1, AGO2, AHCTF1,
AL020996.1, AL356488.2, AL359182.1, AL391095.1, AL583722.2, AL627171.1, ALG5, ALOXE3, AMD1, ANKRD13D, ANKRD46, AP001107.5, AP001160.3, AP001269.4, AP001432.1, AP2M1, AP2S1, AP5S1, APTX, ARFRP1, ARHGAP45, ARHGEF16, ARHGEF17, ARID2, ARK2N,
ARL4A, ARL5C, ARTN, ASB16, ASB6, ASCC2, ATF5, ATG4D, ATN1, ATP2A1, ATP2A1-AS1, ATP5MC2, ATP6V0E2, ATP8B2, ATXN2L, AZU1, B3GALNT2, B4GALT7, B4GAT1, B4GAT1-DT, BAHCC1, BAIAP3, BCKDK, BCLAF1, BEGAIN,
BEND6, BMI1, BNIP1, BOLA1, BX323046.1, C11orf98, C19orf81, C1orf56, C2orf42, C5orf24, CA13, CALML4, CASKIN2, CASTOR3P, CBL, CC2D2A, CCDC138, CCDC144NL, CCDC30, CCL27, CD55, CD68, CDAN1, CDCA5, CDH24,
CDK5RAP3, CDK9, CEACAM21, CEACAM7, CENPS, CENPS-CORT, CERS2, CFAP206, CFAP410, CFAP418, CFAP53, CGRRF1, CHAC2, CHCT1, CHD9, CHLSN, CIRBP, CIRBP-AS1, CKB, CLK3, CLPB, CNBD2, COG2, COL1A1, COL9A2,
CORO6, COXFA4L3, CPNE8, CREB3, CRKL, CROCCP2, CSK, CSKMT, CTPS1, CTRL, CTSC, CUL4A, CUL9, CYB5D1, CYBC1, CYC1, CYP2E1, CYRIB, DALRD3, DDX11L10, DDX11L5, DDX18, DDX3X, DECR2, DHPS,
DIAPH1, DMAP1, DNAH7, DNAJC9-AS1, DNASE1L2, DONSON, DPP7, DPP9, DQX1, DST, DTWD1, DTWD2, DUS2, DUSP23, DVL2, EBPL, ECI1, EDC4, EDEM1, EHD2, EHMT1, EIF4G2, ELK4, EMILIN2, EML3,
EML6, ENPP3, ENSG00000115239, ENSG00000124593, ENSG00000145391, ENSG00000154874, ENSG00000158169, ENSG00000167807, ENSG00000176124, ENSG00000186301, ENSG00000202360, ENSG00000224032, ENSG00000225506, ENSG00000225969, ENSG00000226212, ENSG00000226912, ENSG00000228144, ENSG00000228624, ENSG00000230530, ENSG00000230866, ENSG00000232220, ENSG00000233396, ENSG00000234789, ENSG00000236519, ENSG00000236540,
ENSG00000245694, ENSG00000248121, ENSG00000249673, ENSG00000250264, ENSG00000253720, ENSG00000254699, ENSG00000255432, ENSG00000255508, ENSG00000258017, ENSG00000258465, ENSG00000259003, ENSG00000259130, ENSG00000259709, ENSG00000260493, ENSG00000260498, ENSG00000260861, ENSG00000260874, ENSG00000261002, ENSG00000261067, ENSG00000261071, ENSG00000261717, ENSG00000262408, ENSG00000267059, ENSG00000267395, ENSG00000267986,
ENSG00000268015, ENSG00000270982, ENSG00000271938, ENSG00000271980, ENSG00000273189, ENSG00000274430, ENSG00000274760, ENSG00000275198, ENSG00000275406, ENSG00000275559, ENSG00000276089, ENSG00000276784, ENSG00000279117, ENSG00000279453, ENSG00000279886, ENSG00000280167, ENSG00000280211, ENSG00000280233, ENSG00000280303, ENSG00000280351, ENSG00000280893, ENSG00000281490, ENSG00000283189, ENSG00000283352, EPC1,
EPC1-AS1, EPHB3, EPN1, EPOR, EPRS1, ESAM, ESAM-AS1, ESYT1, EXOSC3, EXOSC6, EXOSC8, EXTL3, FAM133B, FAM162A, FAM227B, FAM43A, FASN, FBXL5, FBXO22, FBXO31, FBXO34, FBXO34-AS1, FBXO6, FCHSD2, FDX2,
FHL1P1, FIS1, FLT3LG, FMC1, FMC1-LUC7L2, FOXJ3, FOXO3, FRG1, FRG1-DT, FRG1CP, FRS3, FUS, FXN, GAPDH, GAS5, GGCTP1, GNG13, GNL3, GOLGA5, GPR79P, GPS2, GPT, GRN, GRWD1, GTF3C5,
GUSBP5, H2AC6, H2BC18, H2BC21, H4C1, H4C8, H6PD, HAGHL, HAX1, HDAC10, HES6, HEXIM1, HNRNPC, HNRNPU, HROB, HSF1, HSPA6, HSPB1, HYKK, IER2, IER5, IGLV1-51, IL4I1, ILF2, IMPA1,
IMPDH2, ING1, ING5, INKA1, INPP4B, INPP5K, INTS14, IPO4, IQANK1, IQGAP2, ISYNA1, ITGA3, ITGAL, JADE1, JPX, KAT5, KATNBL1, KBTBD4, KDELR1, KDM2A, KDM3B, KHDC4, KLF7, KNL1, LAMA5,
LASP1, LCP2, LENG9, LIG4, LIMD2, LINC00237, LINC00680, LINC00853, LINC00886, LINC01322, LINC01569, LINC01623, LINC02236, LINC02288, LINC02684, LINC02724, LOC102723566, LOC105372295, LOC124904411, LOC127814295, LOC730668, LRRC24, LRRC41, LSM11, LSM2,
LTA4H, MAD1L1, MAFA, MAN2A2, MAN2C1, MAP1LC3B, MAP7, MAPK8IP3, MARS1, MAZ, MBD6, MBNL1, MCEE, MCM3AP, MCRIP2, MED16, MED23, MED4, MEF2A, MEF2C, Metazoa_SRP, METTL26, MEX3C, MGAT4B, MIAT,
MIF4GD, MIF4GD-DT, MIPEPP3, MIR1238, MIR1284, MIR153-1, MIR155HG, MIR4512, MIR4519, MIR4521, MIR4530, MIR4740, MIR5708, MIR616, MIR6728, MIR6853, MIR762HG, MIR7845, MIRLET7I, MIRLET7IHG, MIX23, MLX, MMP14, MPHOSPH10, MPPE1,
MROH6, MRPL13, MRPL58, MRPS15, MRPS26, MSTO1, MTBP, MTERF1, MTF2, MTFR1L, MTIF2, MUS81, MYBPH, MYL12A, MYNN, MYO15B, MYO1F, MZF1, NACA, NADK, NAE1, NANOS1, NBEAL2, NCBP2, NCBP2AS2,
NCKIPSD, NCOA7, NDUFC1, NDUFS3, NDUFS7, NDUFV1, NDUFV1-DT, NEK6, NEK8, NFE2L2, NFX1, NIBAN1, NICN1, NKIRAS2, NLRX1, NOC3L, NOL7, NUCLEOLIN, NUF2, NUFIP2, NUP62, NXF1, ODAD4, ODR4, OSGEPL1,
P4HB, PABPC1, PABPC1L, PABPN1, PAFAH2, PALM, PANK2, PARP12, PARP2, PBRM1, PCID2, PDE4A, PEA15, PEX19, PFDN4, PHF1, PIAS1, PIGV, PIN1, PIN1-DT, PITPNA-AS1, PITPNM1, PLCD1, PLEKHG2, PLEKHM3,
PLXDC1, PNRC1, POLM, POLR2C, POLR3B, POLR3E, POP5, PPP1R27, PPP4C, PPP4R3A, PPP6R1, PRAME, PRAME-AS, PRDM8, PRKCG, PRMT3, PRPF6, PRR7, PRRT2, PSMB3, PTBP2, PTMA, PTPN6, PTRH2, PYGM,
RAB32, RAD23A, RAD52, RASL11A, RBBP5, RBIS, RBM17, RBM23, RBM4, RECQL5, REPS1, REV1, REXO1, RGS5, RHBDF2, RHOC, RHOF, RILP, RINT1, RMRP, RN7SL521P, RND2, RNU6-9, RNU7-140P, ROM1,
RPGR, RPL18, RPL23AP79, RPL27A, RPL31, RPL37, RPPH1, RPS15AP11, RPS7, RPSA, RRAGC, RRAGC-DT, RRP7BP, RUFY1-AS1, SACM1L, SAMD10, SAMD4B, SATB2, SBNO2, SCAMP3, SCAND1, SCARNA2, SCFD1, SEC22B, SEC62,
SECISBP2, SELENOO, SENP6, SEZ6, SGF29, SGK3, SIRAL1, SIRPB1, SKIC2, SKIL, SLC14A2, SLC16A3, SLC24A1, SLC25A20, SLC25A38, SLC2A4RG, SLC35B2, SLC35E1, SLC3A2, SLC4A8, SLC4A8-AS1, SLC60A1, SMARCC2, SMG7, SNAPC3,
SNAPC5, SNHG7, SNHG8, SNORA13, SNORA14B, SNORA24, SNORA57, SNORA7A, SNORD12C, SNORD15B, SNORD72, SNRPD1, SNRPE, SPNS1, SPOCD1, SQLE, SRCIN1, SRP9, SRSF4, SSBP1, STRN4, STXBP3, SUMF2, TADA2B, TAF1C,
TAFA2, TAP2, TATDN3, TBC1D4, TBL1X, TBX18, TBX6, TCIRG1, TEDC2, TFEB, THTPA, TIA1, TIMM50, TIPARP, TIPE1, TLE1, TLE6, TLL2, TLN1, TMBIM4, TMEM106A, TMEM14EP, TMEM170A, TMEM179B, TMEM222,
TMEM230, TMEM86B, TOMM20, TOMM40, TOMM6, TP53, TPM4, TPR, TRABD, TREM1, TRG-AS1, TRGV1, TRGV4, TRGV7, TRIM3, TRIM41, TRIM65, TRPC4AP, TSC2, TSEN54, TSSC4, TTC27, TTLL12, TTLL3, TTYH1,
TUBGCP6, TUSC2, TUT1, U2AF2, UBE2G2, UNC13D, UQCC5, UQCR11, USHBP1, USP11, USP15, UTP25, VARS1, VAT1, VEZF1, VIRMA, VIRMA-DT, VLDLR-AS1, VPS39, VTA1, VTRNA1-1, WDR6, WDR70, WEE2-AS1, WRAP53,
YBEY, ZBTB37, ZC3H10, ZCCHC4, ZEB2, ZFAS1, ZFHX2, ZFP69B, ZFPL1, ZNF213-AS1, ZNF34, ZNF385A, ZNF398, ZNF425, ZNF516-AS1, ZNF767P, ZNF782, ZNF839, ZNF843, ZNFX1, ZNHIT6

Factor: CDC73 (cell division cycle 73)
